Compound: PD229113
Species: Homo sapiens
Database: Probes & Drugs

Targets (6):
- SKA: biochemical pActivity 5.88
- HTT (huntingtin): biochemical pActivity 4.45
- LMNA (lamin A/C): biochemical pActivity 4.45
- NPSR1 (neuropeptide S receptor 1): biochemical pActivity 4.9
- RORC (RAR related orphan receptor C): biochemical pActivity 4.45
- KDM4E (lysine demethylase 4E): biochemical pActivity 4.45
